IGKV1-16 (Homo sapiens): relations recorded in curated interaction databases

IGKV1-16 interacts with RYBP (IntAct) [PMID 34316702].